Compound: PD183281
Species: Homo sapiens
Database: Probes & Drugs

Targets (4):
- ADORA1 (adenosine A1 receptor): cellular pActivity 6.55
- ADORA3 (adenosine A3 receptor): cellular pActivity 4.56
- ADORA2A (adenosine A2a receptor): cellular pActivity 7.28
- ADORA2B (adenosine A2b receptor): cellular pActivity 6.08
